Disease: congenital muscular dystrophy-dystroglycanopathy type A8
Species: Danio rerio
Database: Alliance of Genome Resources disease annotations
Description: A congenital muscular dystrophy-dystroglycanopathy type A that has material basis in homozygous or compound heterozygous mutation in POMGNT2 on 3p22.1.
Identifier: DOID:0111231
Synonyms: Congenital muscular dystrophy-dystroglycanopathy with brain and eye anomalies, type A8; MDDGA8; Muscular Dystrophy-Dystroglycanopathy (congenital with brain and eye anomalies), Type A, 8; WALKER-WARBURG SYNDROME, GTDC2-RELATED; Walker-Warburg syndrome or muscle-eye-brain disease GTDC2-related
Parent terms: is a congenital muscular dystrophy-dystroglycanopathy type A
Evidence codes: IEA electronic annotation

Associated genes (1):
- pomgnt2 (protein O-linked mannose N-acetylglucosaminyltransferase 2 (beta 1,4-)): implicated via orthology, IEA based on POMGNT2 (Hsa)
